Organism: Rattus norvegicus
Source: miEAA, GO Annotations indirect mature

microRNAs (10):
rno-miR-206-3p, rno-miR-208a-3p, rno-miR-320-3p, rno-miR-181a-5p, rno-miR-350, rno-miR-203a-3p, rno-miR-21-3p, rno-miR-24-3p, rno-miR-218a-5p, rno-miR-1-3p

microRNA set: bone development (GO:0060348)
